Organism: Homo sapiens
Source: miEAA, NPInter mature

microRNAs (39):
hsa-miR-124-3p hsa-miR-1257 hsa-miR-127-3p hsa-miR-1294 hsa-miR-141-3p hsa-miR-143-3p hsa-miR-149-3p hsa-miR-199a-3p hsa-miR-199b-3p hsa-miR-3065-3p hsa-miR-30a-3p hsa-miR-30b-3p hsa-miR-30c-1-3p hsa-miR-30d-3p hsa-miR-30e-3p hsa-miR-3156-5p hsa-miR-323a-3p hsa-miR-324-3p hsa-miR-346 hsa-miR-362-3p hsa-miR-362-5p hsa-miR-374a-3p hsa-miR-374b-3p hsa-miR-374c-5p hsa-miR-377-3p
hsa-miR-379-3p hsa-miR-410-3p hsa-miR-4255 hsa-miR-4277 hsa-miR-4770 hsa-miR-486-3p hsa-miR-498-5p hsa-miR-501-3p hsa-miR-502-5p hsa-miR-506-3p hsa-miR-543 hsa-miR-6088 hsa-miR-641 hsa-miR-655-3p

microRNA set: KIAA0355
